Disease: PLACK syndrome
Species: Rattus norvegicus
Database: Rat Genome Database disease ontology annotations
Description: An skin disease characterized by peeling skin in association with leukonychia, acral punctate keratoses, cheilitis, and knuckle pads that has material basis in homozygous mutation in the CAST gene on chromosome 5q15.
Identifier: DOID:0070526
Synonyms: CAST-RELATED CONDITION; PEELING SKIN-LEUKONUCHIA-ACRAL PUNCTATE KERATOSES-CHEILITIS-KNUCKLE PADS SYNDROME; peeling skin with leukonychia, acral punctate keratoses, cheilitis, and knuckle pads; PLACK
Parent terms: is a peeling skin syndrome; is a keratosis; is a cheilitis; is a Leukonychia Totalis
Evidence codes: ISO sequence orthology

Genes annotated directly (1):
- Cast (calpastatin): ISO from OMIM; ISO from ClinVar PMID:25741868
